# MLL1/2 complex

Organism: Gallus gallus
Source: Gene Ontology annotations
Aspect: cellular component
Evidence codes: IEA electronic annotation

A protein complex that can methylate lysine-4 of histone H3, and which contains either of the protein subunits MLL1 or MLL2 in human, or equivalent in other species.

Genes annotated directly (2):
- HCFC2 (host cell factor C2): part of, IEA
- ASH2L (ASH2 like histone lysine methyltransferase complex subunit): part of, IEA

Further genes annotated to more specific terms (14):
- KANSL1 (KAT8 regulatory NSL complex subunit 1)
- TAF7 (TATA-box binding protein associated factor 7)
- MAX (MYC associated factor X)
- KMT2A (lysine methyltransferase 2A)
- E2F6 (E2F transcription factor 6)
- A0A8V0X2U4
- MCRS1 (microspherule protein 1)
- TAF4 (TATA-box binding protein associated factor 4)
- TAF9 (TATA-box binding protein associated factor 9)
- TEX10 (testis expressed 10)
- MGA (MAX dimerization protein MGA)
- A0A8V0X885
- LAS1L (LAS1 like, ribosome biogenesis factor)
- INO80C (INO80 complex subunit C)

Identifier: GO:0044665
Synonyms: Trx-containing complex
Parent terms: is a histone methyltransferase complex
Child terms with annotated genes: MLL1 complex (16)
